Lysophospholipid acyltransferases (LPLAT)
Drosophila melanogaster, FlyBase gene groups

Identifier: FBgg0001240
Parent terms: subgroup of Non-aminoacyl acyltransferases (NAAAT)
Child terms with annotated genes: Unclassified lysophospholipid acyltransferases (LPLAT-U) (5); 1-acylglycerol-3-phosphate o-acyltransferases (AGPAT) (4)

Unclassified lysophospholipid acyltransferases (LPLAT-U) (5):
nes, LPCAT, frj, puml, oys

1-acylglycerol-3-phosphate o-acyltransferases (AGPAT) (4):
Agpat1 Agpat2 Agpat3 Agpat4
